# chr11 79402022 79422226

Organism: Homo sapiens
Source: miEAA, miRBase Cluster precursor

microRNAs (2):
hsa-mir-5579, hsa-mir-708
